Gene set: GOMF_HISTONE_KINASE_ACTIVITY
Species: Homo sapiens
Database: MSigDB 2026.2.Hs, GO molecular function
Description: histone kinase activity
Exact source: GO:0035173

Members (26):
- JAK2 (Janus kinase 2)
- PRKCA (protein kinase C alpha)
- PRKDC (protein kinase, DNA-activated, catalytic subunit)
- CDK2 (cyclin dependent kinase 2)
- CDK1 (cyclin dependent kinase 1)
- HIPK4 (homeodomain interacting protein kinase 4)
- PRKAA2 (protein kinase AMP-activated catalytic subunit alpha 2)
- MAP3K7 (mitogen-activated protein kinase kinase kinase 7)
- PRKACA (protein kinase cAMP-activated catalytic subunit alpha)
- CDK9 (cyclin dependent kinase 9)
- AURKB (aurora kinase B)
- BAZ1B (bromodomain adjacent to zinc finger domain 1B)
- ATR (ATR checkpoint kinase)
- DYRK1A (dual specificity tyrosine phosphorylation regulated kinase 1A)
- DCAF1 (DDB1 and CUL4 associated factor 1)
- VRK1 (VRK serine/threonine kinase 1)
- CHEK1 (checkpoint kinase 1)
- PRKAA1 (protein kinase AMP-activated catalytic subunit alpha 1)
- PRKCB (protein kinase C beta)
- PKN1 (protein kinase N1)
- BUB1 (BUB1 mitotic checkpoint serine/threonine kinase)
- RPS6KA4 (ribosomal protein S6 kinase A4)
- ATM (ATM serine/threonine kinase)
- PKM (pyruvate kinase M1/2)
- HASPIN (histone H3 associated protein kinase)
- RPS6KA5 (ribosomal protein S6 kinase A5)
